Gene list: PMC11047590__F1
Species: Homo sapiens
Database: Harmonizome dataset PFOCR Pathway Figure Associations 2024
Description: Redox systems involved in microglia (Pathway Figure Optical Character Recognition, )
Study: PMC11047590
Link: https://pfocr.wikipathways.org/figures/PMC11047590__F1.html
Set type: pathway
Association: protein-pathway associations extracted from figures in published literature
Measurement: association by literature curation

Genes (10):
GSS, CTNNB1, NLRP3, TXNIP, CUL3, GPX4, RBX1, KEAP1, PRX, SLC7A11
